Phenotype: Gastroparesis
Species: Homo sapiens
Database: Human Phenotype Ontology gene annotations
Description: Decreased strength of the muscle layer of stomach, which leads to a decreased ability to empty the contents of the stomach despite the absence of obstruction.
Identifier: HP:0002578
Synonyms: Delayed gastric emptying
Parent terms: is a Abnormal muscle physiology; is a Abnormality of digestive system physiology

Genes with this phenotype in their diseases (36):
- ACTG2 (actin gamma 2, smooth muscle): visceral myopathy 1 (OMIM:155310, 1/6)
- AFF4 (ALF transcription elongation factor 4): cognitive impairment - coarse facies - heart defects - obesity - pulmonary involvement - short stature - skeletal dysplasia syndrome (OMIM:616368, 1/3)
- ATP7A (ATPase copper transporting alpha): Occipital horn syndrome (ORPHA:198, frequent)
- DNAJC6 (DnaJ heat shock protein family (Hsp40) member C6): Young-onset Parkinson disease (ORPHA:2828, occasional)
- EIF2AK2 (eukaryotic translation initiation factor 2 alpha kinase 2): leukoencephalopathy, developmental delay, and episodic neurologic regression syndrome (OMIM:618877, 1/9)
- FASTKD5 (FASTK mitochondrial RNA regulator 5): (OMIM:621431, 1/1)
- HNRNPK (heterogeneous nuclear ribonucleoprotein K): Neurodevelopmental disorder-craniofacial dysmorphism-cardiac defect-skeletal anomalies syndrome due to 9q21.3 microdeletion (ORPHA:352665, occasional); Neurodevelopmental disorder-craniofacial dysmorphism-cardiac defect-skeletal anomalies syndrome due to a point mutation (ORPHA:453504, occasional)
- HTRA2 (HtrA serine peptidase 2): Young-onset Parkinson disease (ORPHA:2828, occasional)
- LRRK2 (leucine rich repeat kinase 2): Young-onset Parkinson disease (ORPHA:2828, occasional)
- MAGEL2 (MAGE family member L2): Prader-Willi syndrome due to paternal deletion of 15q11q13 type 2 (ORPHA:177904, occasional); Prader-Willi syndrome due to paternal deletion of 15q11q13 type 1 (ORPHA:177901, occasional); Prader-Willi syndrome due to maternal uniparental disomy of chromosome 15 (ORPHA:98754, occasional)
- MAP3K7 (mitogen-activated protein kinase kinase kinase 7): cardiospondylocarpofacial syndrome (OMIM:157800, 1/1)
- MGAT2 (alpha-1,6-mannosyl-glycoprotein 2-beta-N-acetylglucosaminyltransferase): MGAT2-CDG (ORPHA:79329, occasional)
- MPEG1 (macrophage expressed 1): immunodeficiency 77 (OMIM:619223, 1/1)
- MYH11 (myosin heavy chain 11): visceral myopathy 2 (OMIM:619350, 2/8)
- NDN (necdin, MAGE family member): Prader-Willi syndrome due to paternal deletion of 15q11q13 type 2 (ORPHA:177904, occasional); Prader-Willi syndrome due to paternal deletion of 15q11q13 type 1 (ORPHA:177901, occasional); Prader-Willi syndrome due to maternal uniparental disomy of chromosome 15 (ORPHA:98754, occasional)
- OCA2 (OCA2 melanosomal transmembrane protein): Prader-Willi syndrome due to paternal deletion of 15q11q13 type 2 (ORPHA:177904, occasional); Prader-Willi syndrome due to paternal deletion of 15q11q13 type 1 (ORPHA:177901, occasional); Prader-Willi syndrome due to maternal uniparental disomy of chromosome 15 (ORPHA:98754, occasional)
- PARK7 (Parkinsonism associated deglycase): Young-onset Parkinson disease (ORPHA:2828, occasional)
- PINK1 (PTEN induced kinase 1): Young-onset Parkinson disease (ORPHA:2828, occasional)
- PODXL (podocalyxin like): Young-onset Parkinson disease (ORPHA:2828, occasional)
- POLG (DNA polymerase gamma, catalytic subunit): Autosomal dominant progressive external ophthalmoplegia (ORPHA:254892, occasional); mitochondrial DNA depletion syndrome 1 (OMIM:603041, 4/7); Sensory ataxic neuropathy-dysarthria-ophthalmoparesis syndrome (ORPHA:70595, occasional); 2 more
- POLG2 (DNA polymerase gamma 2, accessory subunit): Autosomal dominant progressive external ophthalmoplegia (ORPHA:254892, occasional); progressive external ophthalmoplegia with mitochondrial DNA deletions, autosomal dominant 4 (OMIM:610131, occasional)
- PRKN (parkin RBR E3 ubiquitin protein ligase): Young-onset Parkinson disease (ORPHA:2828, occasional)
- RAD21 (RAD21 cohesin complex component): Mungan syndrome (OMIM:611376, 3/3)
- RRM1 (ribonucleotide reductase catalytic subunit M1): progressive external ophthalmoplegia with mitochondrial dna deletions, autosomal recessive 6 (OMIM:620647, 1/5)
- RRM2B (ribonucleotide reductase regulatory TP53 inducible subunit M2B): Autosomal dominant progressive external ophthalmoplegia (ORPHA:254892, occasional)
- SLC25A4 (solute carrier family 25 member 4): Autosomal dominant progressive external ophthalmoplegia (ORPHA:254892, occasional)
- SNCA (synuclein alpha): Young-onset Parkinson disease (ORPHA:2828, occasional)
- SNRPN (small nuclear ribonucleoprotein polypeptide N): Prader-Willi syndrome due to paternal deletion of 15q11q13 type 2 (ORPHA:177904, occasional); Prader-Willi syndrome due to paternal deletion of 15q11q13 type 1 (ORPHA:177901, occasional); Prader-Willi syndrome due to maternal uniparental disomy of chromosome 15 (ORPHA:98754, occasional)
- SON (SON DNA and RNA binding protein): ZTTK syndrome (ORPHA:500150, occasional)
- SYNJ1 (synaptojanin 1): Young-onset Parkinson disease (ORPHA:2828, occasional)
- TMEM70 (transmembrane protein 70): mitochondrial complex V (ATP synthase) deficiency, nuclear type 2 (OMIM:614052)
- TWNK (twinkle mtDNA helicase): Autosomal dominant progressive external ophthalmoplegia (ORPHA:254892, occasional); Sensory ataxic neuropathy-dysarthria-ophthalmoparesis syndrome (ORPHA:70595, occasional); sensory ataxic neuropathy, dysarthria, and ophthalmoparesis (OMIM:607459)
- TYMP (thymidine phosphorylase): mitochondrial DNA depletion syndrome 1 (OMIM:603041, 4/7)
- UCHL1 (ubiquitin C-terminal hydrolase L1): Young-onset Parkinson disease (ORPHA:2828, occasional)
- VPS13C (vacuolar protein sorting 13 homolog C): Young-onset Parkinson disease (ORPHA:2828, occasional)
- ZFX (zinc finger protein X-linked): intellectual developmental disorder, X-linked, syndromic 37 (OMIM:301118, 1/18)
